Organism: Caenorhabditis elegans
Source: Gene Ontology annotations
Aspect: biological process
Evidence codes: IEA electronic annotation; IGI genetic interaction; IMP mutant phenotype

Genes annotated directly (4):
- fmo-2 (Flavin-containing monooxygenase): involved in, IMP PMID:36732543
- alh-3 (10-formyltetrahydrofolate dehydrogenase): involved in, IEA
- F25B5.6 (Putative folylpolyglutamate synthase): involved in, IEA
- bca-2 (Carbonic anhydrase): involved in, IGI with SGD:S000004981 PMID:19816790

Further genes annotated to more specific terms (5):
dao-3 K07E3.4 mel-32 mthf-1 Y106G6E.4

GO term: one-carbon metabolic process
The chemical reactions and pathways involving the transfer of one-carbon units in various oxidation states.
Identifier: GO:0006730
Synonyms: one carbon metabolic process; one carbon metabolism; one-carbon metabolism; one-carbon transfer metabolic process; one-carbon transfer metabolism
Parent terms: is a small molecule metabolic process
Child terms with annotated genes: tetrahydrofolate interconversion (5)
